microRNA set: Jun
Species: Mus musculus
Database: miEAA, TransmiR Transcription factors precursor

microRNAs (313):
mmu-mir-125b-1 mmu-mir-6769b mmu-mir-1948 mmu-mir-3084-1 mmu-mir-686 mmu-mir-7661 mmu-mir-7048 mmu-mir-12202 mmu-mir-759 mmu-mir-7655 mmu-mir-7054 mmu-mir-7687 mmu-mir-1306 mmu-mir-6963 mmu-mir-153 mmu-mir-7235 mmu-mir-182 mmu-mir-6353 mmu-mir-697 mmu-mir-101c mmu-mir-106b mmu-mir-5098 mmu-mir-1947 mmu-let-7a-2 mmu-mir-214
mmu-mir-702 mmu-mir-1843a mmu-mir-540 mmu-mir-1839 mmu-mir-12181 mmu-mir-6539 mmu-mir-698 mmu-mir-129-2 mmu-mir-7119 mmu-mir-6959 mmu-mir-378a mmu-mir-1967 mmu-mir-3618 mmu-mir-7075 mmu-mir-7009 mmu-mir-3066 mmu-mir-7116 mmu-mir-1956 mmu-mir-12196 mmu-mir-1930 mmu-mir-203 mmu-mir-185 mmu-mir-375 mmu-mir-491 mmu-mir-7219
mmu-mir-6955 mmu-mir-5104b mmu-mir-5130 mmu-mir-331 mmu-mir-6374 mmu-mir-125b-2 mmu-mir-7657 mmu-mir-676 mmu-mir-8098 mmu-mir-692-2 mmu-mir-6977 mmu-mir-21c mmu-mir-12192 mmu-mir-6402 mmu-mir-132 mmu-mir-7087 mmu-mir-12186 mmu-mir-8092 mmu-mir-1945 mmu-mir-6392 mmu-mir-6905 mmu-mir-709 mmu-mir-8101 mmu-mir-34b mmu-mir-8095
mmu-mir-7078 mmu-mir-6546 mmu-mir-1198 mmu-mir-5114 mmu-mir-1927 mmu-mir-7002 mmu-mir-692-3 mmu-mir-7079 mmu-mir-96 mmu-mir-6991 mmu-mir-3095 mmu-mir-7088 mmu-mir-7683 mmu-mir-3473c mmu-mir-6984 mmu-mir-3112 mmu-mir-7032 mmu-mir-6992 mmu-mir-12205 mmu-mir-6407 mmu-mir-8119 mmu-mir-30e mmu-mir-466q mmu-mir-3094 mmu-mir-135b
mmu-mir-30d mmu-mir-7225 mmu-mir-186 mmu-mir-760 mmu-mir-6994 mmu-mir-6541 mmu-mir-7669 mmu-mir-7670 mmu-mir-21a mmu-mir-103-2 mmu-mir-3064 mmu-mir-7031 mmu-mir-12193 mmu-mir-6948 mmu-mir-6964 mmu-mir-7237 mmu-mir-7233 mmu-mir-1900 mmu-mir-211 mmu-mir-6965 mmu-mir-33 mmu-mir-7074 mmu-mir-7082 mmu-mir-1970c mmu-mir-6916
mmu-mir-6981 mmu-mir-199a-2 mmu-mir-8112 mmu-mir-7008 mmu-mir-6391 mmu-mir-6979 mmu-mir-6945 mmu-mir-103-1 mmu-mir-7090 mmu-mir-1970b mmu-mir-6961 mmu-mir-665 mmu-mir-6896 mmu-mir-12191 mmu-mir-499 mmu-mir-6907 mmu-mir-7000 mmu-mir-337 mmu-mir-6953 mmu-mir-6943 mmu-mir-7226 mmu-mir-5619 mmu-mir-423 mmu-mir-6932 mmu-mir-7033
mmu-mir-30c-1 mmu-mir-6996 mmu-mir-3092 mmu-mir-22 mmu-mir-139 mmu-mir-26b mmu-mir-6998 mmu-mir-6900 mmu-mir-1966 mmu-mir-5617 mmu-mir-1949 mmu-mir-6967-2 mmu-mir-7026 mmu-mir-6952 mmu-mir-7688 mmu-mir-12187 mmu-mir-7647 mmu-mir-7071 mmu-mir-93 mmu-mir-25 mmu-mir-138-2 mmu-mir-744 mmu-mir-1192 mmu-mir-3535 mmu-mir-7077
mmu-mir-8105 mmu-mir-5103 mmu-mir-6997 mmu-mir-6898 mmu-mir-7651 mmu-mir-3100 mmu-mir-718 mmu-mir-6958 mmu-mir-193a mmu-mir-1904 mmu-mir-7052 mmu-mir-1898 mmu-mir-203b mmu-mir-3086 mmu-mir-1893 mmu-mir-6987 mmu-mir-6904 mmu-mir-1271 mmu-mir-7018 mmu-mir-8093 mmu-mir-343 mmu-mir-2861 mmu-mir-7227 mmu-mir-6903 mmu-mir-7043
mmu-mir-155 mmu-mir-3473e mmu-mir-320 mmu-mir-7656 mmu-mir-6418 mmu-mir-6928 mmu-mir-6962 mmu-mir-6990 mmu-mir-5620 mmu-mir-6980 mmu-mir-7654 mmu-mir-7057 mmu-mir-5710 mmu-mir-7212 mmu-mir-692-1 mmu-mir-3084-2 mmu-mir-129-1 mmu-mir-5113 mmu-mir-5131 mmu-mir-5616 mmu-mir-6971 mmu-mir-6516 mmu-mir-6347 mmu-mir-3088 mmu-mir-8120
mmu-mir-7050 mmu-mir-7681 mmu-mir-12203 mmu-mir-12198 mmu-mir-3473d mmu-mir-6933 mmu-mir-7039 mmu-mir-7653 mmu-mir-879 mmu-mir-6931 mmu-mir-207 mmu-mir-122b mmu-mir-5618 mmu-mir-1249 mmu-mir-7053 mmu-mir-206 mmu-mir-7674 mmu-mir-6387 mmu-mir-6371 mmu-mir-1946b mmu-mir-5122 mmu-mir-7093 mmu-mir-1958 mmu-mir-199a-1 mmu-mir-9769
mmu-mir-6399 mmu-mir-7085 mmu-mir-761 mmu-mir-92b mmu-mir-7037 mmu-mir-8116 mmu-mir-7664 mmu-mir-3109 mmu-mir-5132 mmu-mir-3960 mmu-mir-219a-1 mmu-mir-7015 mmu-mir-30a mmu-mir-671 mmu-mir-1929 mmu-mir-7658 mmu-mir-3971 mmu-mir-5627 mmu-mir-694 mmu-mir-6926 mmu-mir-3057 mmu-mir-3473g mmu-mir-497b mmu-mir-100 mmu-mir-7665
mmu-mir-6909 mmu-mir-6397 mmu-mir-3097 mmu-mir-5046 mmu-mir-6917 mmu-mir-5129 mmu-mir-6999 mmu-mir-5625 mmu-mir-6236 mmu-mir-1943 mmu-mir-7024 mmu-mir-7017 mmu-mir-6967-1 mmu-mir-6899 mmu-mir-34c mmu-mir-183 mmu-mir-7663 mmu-mir-12201 mmu-mir-3098 mmu-mir-5125 mmu-mir-3081 mmu-mir-7652 mmu-mir-6398 mmu-mir-7065 mmu-mir-1983
mmu-mir-7068 mmu-mir-5124a mmu-mir-1938 mmu-mir-719 mmu-mir-6970 mmu-mir-3547 mmu-mir-12180 mmu-mir-6988 mmu-mir-128-1 mmu-mir-3474 mmu-mir-212 mmu-mir-7118 mmu-mir-664
